# migrationinvasion

Organism: Homo sapiens
Source: Harmonizome dataset GeneRIF Biological Term Annotations
Set type: biological term
Association: gene-biological term associations from literature-supported statements describing functions of genes
Measurement: association by literature curation

Genes (57):
CRIPTO, LGALS1, LRP1, MAPK3, CDKN1B, VIM, PRKCE, SQSTM1, DRAM1, HSP90AA1, AR, MTMR3, ITGAV, ESR1, HMGA1, ADGRE5, ITGB1, TGIF1, KCNK9, PDPN, CDH1, IKBKB, CCN1, CCN3, SMYD3,
TFF1, MIR149, GJA5, CCL2, PAK1, NFKB1, MIR151A, PITX2, PLAUR, CTSZ, TCF12, SPINK7, ARHGDIA, RAC1, CDC42, MMP9, GIT1, AFP, MAPK1, PRKCA, VEGFA, BRAF, PEA15, AKT1, STAT3,
SNAI2, S1PR1, EP300, SPARCL1, PIKFYVE, MIR205, THBS1
